# transcription elongation by RNA polymerase I

Organism: Canis lupus familiaris
Source: Gene Ontology annotations
Aspect: biological process
Evidence codes: IBA biological aspect of ancestor; IEA electronic annotation

The extension of an RNA molecule after transcription initiation and promoter clearance at an RNA polymerase I specific promoter by the addition of ribonucleotides catalyzed by RNA polymerase I.

Genes annotated directly (3):
- POLR1B (RNA polymerase I subunit B): involved in, IBA; IEA
- POLR1F (RNA polymerase I subunit F): involved in, IBA; IEA
- POLR2E (RNA polymerase II, I and III subunit E): involved in, IBA; IEA

Genes annotated directly: involved in, IEA (5):
POLR1A, POLR1C, POLR1G, POLR2H, POLR2L

Identifier: GO:0006362
Synonyms: RNA elongation from Pol I promoter; transcription elongation from RNA polymerase I promoter
Parent terms: is a DNA-templated transcription elongation; part of transcription by RNA polymerase I
